# mmu-miR-7051-5p

Organism: Mus musculus
Source: DIANA-TarBase v9

Targets supported by HITS-CLIP (3):
- Actr3 (ARP3 actin-related protein 3)
- Smc2 (structural maintenance of chromosomes 2)
- Srrt (serrate RNA effector molecule homolog (Arabidopsis))
